Organism: Saccharomyces cerevisiae S288C
Source: Gene Ontology annotations
Aspect: molecular function
Evidence codes: IBA biological aspect of ancestor; IDA direct assay; IMP mutant phenotype

Genes annotated directly (1):
- ARR3 (Arr3p): enables, IDA PMID:24291645; IMP PMID:24291645; IBA

GO term: arsenite transmembrane transporter activity
Enables the transfer of arsenite from one side of a membrane to the other.
Identifier: GO:0015105
Parent terms: is a transmembrane transporter activity
